Organism: Homo sapiens
Source: Harmonizome dataset Sanger Dependency Map Cancer Cell Line Proteomics
Set type: cell line
Association: gene-cell line associations by differential expression of genes across cell lines
Measurement: protein expression by mass spectrometry

Higher abundance (99):
THOC1, EXOC6B, SYNE1, ORC3, EIF4G3, DDX20, SCAMP1, TAP2, ACTN1, MED21, VRK2, CDC40, NSDHL, MEST, NFATC2IP, UBN1, DNAAF10, PIR, MED20, BPTF, STRIP1, FN1, EMC6, YRDC, ATP2C1,
FLNA, CDH26, SHCBP1, MAP4K5, TONSL, ENPP4, PNMA2, SEC24B, MED19, GLE1, SDE2, PPP1R12BP1, ASCC3, CRYBG3, SEC22B, CFAP70, MRPS21, EXOSC3, ATXN7L3B, HAUS8, YEATS4, MED13, NME7, C2CD5, MECP2,
RNASEH2B, TMEM115, C12orf43, BAK1, LOC105371637, TNFRSF21, PDHA1, AKAP17A, MAGED1, QSER1, LLPH, ISG15, PDLIM7, MRPS31, MRFAP1, DUS2, BNIP1, RARS2, FMR1, PLEKHA6, SLC39A14, ZNF579, PLCG2, USP24, ATP2A3,
GEMIN2, MTNAP1, SPICE1, AFAP1, RPP38, EMC3, NCK1, TRMT1L, A2M, SHC1, BRAP, GOLPH3, YKT6, TUBGCP2, FKBP15, CDC20, ASB6, TFIP11, FAF1, POLB, CNN1, LUZP1, FKBP5, CCDC71L

Lower abundance (93):
ABLIM3, ALG5, APP, APRT, ARHGEF7, ARID2, BET1L, C11orf16, CAPZA1, CCDC97, CDCA3, CGREF1, CMC2, CMSS1, CNNM3, COG6, DAZAP1, DCP1B, DDX39A, DDX41, DHRS11, DPP10, ECHDC1, EIF2A, ELP2,
ENOPH1, EVC2, EXOC3, FAM114A2, GABPA, GID8, GLG1, GLOD4, GTF2F1, H6PD, HNRNPD, HOXD3, KAT8, LAMTOR2, LLGL2, LRRK1, LSR, MED15, MED18, MRPL28, MRPL30, MRPL48, MTFP1, MUL1, MYO5C,
NFXL1, NOTCH1, NRF1, NUDT14, PAFAH1B2, PGM2, PGP, PHF23, PLD2, POLR3A, POLRMT, PPP4R2, PRDX5, PSPC1, PTRHD1, QRICH1, RNF113A, RPF2, SBF1, SCD5, SGTA, SKIC8, SPR, SQSTM1, STAG2,
TEX2, TFAP2D, THEM6, TIMM8B, TLN2, TNFRSF10B, TRAFD1, TRIM32, TTC19, TTC27, UCHL3, UQCRC1, UQCRC2, UTP6, VPS51, WDHD1, ZNF593, ZPR1

Gene set: MPP-89
cell line derived from Mesothelioma Tumour (Cell Model Passports, SIDM00222)
Link: https://cellmodelpassports.sanger.ac.uk/passports/SIDM00222
